Organism: Rattus norvegicus
Source: Gene Ontology annotations
Aspect: cellular component
Evidence codes: EXP inferred from experiment; IDA direct assay; IEA electronic annotation; ISO sequence orthology; ISS sequence or structural similarity

Genes annotated directly (13):
- Gnai3 (G protein subunit alpha i3): located in, IDA PMID:12038977
- Reg1a (regenerating family member 1 alpha): located in, IDA PMID:12764608
- Cuzd1 (CUB and zona pellucida-like domains 1): located in, ISO
- Hspd1 (heat shock protein family D (Hsp60) member 1): located in, IDA PMID:8675995
- Dnase1 (deoxyribonuclease 1): located in, ISS; IEA
- Vamp8 (vesicle-associated membrane protein 8): located in, ISO
- Srgn (serglycin): located in, IDA PMID:12602945
- Mta1 (metastasis associated 1): located in, EXP PMID:10393810; IEA
- Reg3b (regenerating family member 3 beta): located in, IDA PMID:12764608
- Ogt (O-linked N-acetylglucosamine (GlcNAc) transferase): located in, IDA PMID:10580430
- Rab3d (RAB3D, member RAS oncogene family): located in, IEA; ISO
- Cel (carboxyl ester lipase): located in, IDA PMID:9701565
- Pla2g4a (phospholipase A2 group 4A): located in, IDA PMID:17148545

Further genes annotated to more specific terms (19):
Gp2, Rab5a, Kcnq1, Rab5al1, Vamp2, Dmbt1, Pnliprp2, Sycn, Anxa4, Stxbp2, Clca1, Zg16, Slc30a2, Tmed2, Slc9a4, Stx3, Scamp1, Rab27b, Tmed10

GO term: zymogen granule
A membrane-bounded, cytoplasmic secretory granule found in enzyme-secreting cells and visible by light microscopy. Contain zymogen, an inactive enzyme precursor, often of a digestive enzyme.
Identifier: GO:0042588
Parent terms: is a secretory granule
Child terms with annotated genes: zymogen granule membrane (21)
